prostacyclin receptor activity
Danio rerio, Gene Ontology annotations

Combining with prostacyclin (PGI(2)) to initiate a change in cell activity.

Identifier: GO:0016501
Synonyms: PGI(2) receptor activity; prostaglandin I receptor activity
Parent terms: is a prostaglandin receptor activity
Aspect: molecular function
Evidence codes: IBA biological aspect of ancestor; IDA direct assay

Genes annotated directly (1):
- ptgir (prostaglandin I2 receptor): enables, IDA PMID:23770421; IBA
